# negative regulation of actin filament polymerization

Organism: Homo sapiens
Source: Harmonizome dataset GO Biological Process Annotations 2025
Set type: biological process
Association: gene-biological process associations from curated gene annotations
Measurement: association by literature curation

Any process that stops, prevents, or reduces the frequency, rate or extent of actin polymerization. (Gene Ontology, GO_0030837)

Genes (20):
- CYRIB (CYFIP related Rac1 interactor B)
- MYADM (myeloid associated differentiation marker)
- PFN1 (profilin 1)
- SCIN (scinderin)
- ARFGEF1 (ARF guanine nucleotide exchange factor 1)
- PFN2 (profilin 2)
- TMSB4X (thymosin beta 4 X-linked)
- TWF1 (twinfilin actin binding protein 1)
- TWF2 (twinfilin actin binding protein 2)
- KANK4 (KN motif and ankyrin repeat domains 4)
- GSN (gelsolin)
- PRKCD (protein kinase C delta)
- VIL1 (villin 1)
- SSH1 (slingshot protein phosphatase 1)
- SSH3 (slingshot protein phosphatase 3)
- KANK3 (KN motif and ankyrin repeat domains 3)
- SLIT2 (slit guidance ligand 2)
- KANK1 (KN motif and ankyrin repeat domains 1)
- HIP1R (huntingtin interacting protein 1 related)
- SSH2 (slingshot protein phosphatase 2)

Link: http://amigo.geneontology.org/amigo/term/GO:0030837
